Cell type: Epithelial cell, Amniotic membrane
Species: Homo sapiens
Database: CellMarker 2.0
Cell Ontology: CL:0000066
Papers: Autocrine TGF-beta induces epithelial to mesenchymal transition in human amniotic epithelial cells. Cell transplantation 2012 (PMID 23031712)
Tissue: Amniotic membrane
Condition: normal

Marker genes (2):
- Cytokeratin: experiment (PMID 23031712)
- E-cadherin: experiment (PMID 23031712)
